ZNF805 (zinc finger protein 805)
Homo sapiens, ChEA3 tissue library, lymphatic

Content: genes co-expressed with the factor in samples of this tissue

Co-expressed genes (300):
ZNF124 HERC1 MCM9 BIRC6 HECTD1 MFAP3 ZNF587B KLHL24 ZNF417 POLK GDAP2 KLHL11 TULP4 AC096921.2 GPR137C MGA FRYL ZNF264 LCOR GPATCH2L LMBR1 VCPIP1 SPTLC1 ERVW-1 CACUL1
ZBED6 SLC45A4 RIF1 ZNF551 ZNF557 USP31 INO80D STX6 ZNF460 ZXDA KDM5A DYNC1H1 ZNF772 NMNAT1 ZNF627 ZNF28 ZNF483 POMK ZNF71 NBAS ZNF43 RBM15 LCORL CEP97 MTR
ZYG11B ERCC6L2 ZNF623 AC090094.1 VPS26C XPO4 UTRN MTAP TMOD3 ADAM17 ARFGEF1 WRN ZNF398 AGO1 SPECC1L ZFX FNIP1 CUBN RELL1 GAN H4C5 LRIG2 ZNF468 RPS6KB1 KLHL8
USP34 ABL2 RBM12B GTF2A1 KPNA6 GRPEL2 ERVFRD-1 SLC35F5 SLC30A6 CTD-3092A11.1 VSIG10 ZNF649 IGFL4 ZNF254 ZNF792 SNRK ZBTB34 HBP1 H3C1 RLIM TCP11L2 MED13 NDUFS1 TOR1AIP2 HMBOX1
TUBGCP3 DIAPH2 TMEM33 PPEF2 RP11-635N19.2 AKT3 ZNF426 FAM135A FBXW8 ANKRD36 RNF169 APAF1 RC3H2 ZNF555 ZNF286B ZNF519 LIN54 SACS TLK2 ZNF813 MYO5A UBN2 GPR37L1 KCTD20 TTC21B
CLOCK ATP11B VPS13D ZC3H6 ANKRD30BL PGM5P2 ZNF765 UGGT1 MACF1 ITGB3 H2BC26 LRRC37A16P HEATR5A NPM1P26 SCN3A LRRC37A15P DCTN5 SLC30A7 SMG1P7 ZNF347 CUL5 MYO9A ZFYVE26 CHP2 PRDX2P3
PLLP DUOX1 PLCG2 PPP6R3 ZNF382 ANKRD36C CTD-2554C21.2 LLPHP2 ZNF808 TMOD2 RP11-613M10.8 CAMSAP1 KIAA2012 EIF4B MDM2 NRIP1 PDP2 SBF2 TTBK2 RP11-317B17.4 ZNF717 ACOT11 ZNF8 ZNF8-ERVK3-1 RP11-153M7.3
H4C2 ZNF701 NSD1 ABHD17B DGKE ZNF778 ATP6V1A EIF2AK4 ZNF407 RALGAPA1 NAA35 RP11-288K12.1 EXOSC6 PIK3C3 FTH1P25 TRIM37 INVS CTD-2311M21.2 ZKSCAN2 ZNF451 RPS16P5 RP11-1277A3.2 ZNF583 MCPH1 MDN1
SMG1P6 AC007312.3 KLHL5 ZNF816 CDYL2 SAMD8 RP11-9J18.1 REPS2 HERC2 KCNRG USP32 PPP1R1AP1 WTIP TCTN2 WDR70 CROCCP3 GTF2IP12 SLC38A6 ATF6 CFAP92 HSD3BP5 ZNF268 ATL3 TRIL RP11-455G16.1
ZDBF2 RAPGEF2 ZRANB1 CDS2 B3GALNT2 AL023806.1 LONP2 H1-4 RP11-484L7.2 CHM PAQR5 ZNF525 RP11-177N22.2 RPL18P10 VSTM2A RP11-709A23.2 PHACTR2 ARHGEF12 DUSP19 CLASP1 TMF1 MFSD11 SFT2D2 NIN APELA
DFFB ZNF17 RNF2 L3MBTL3 AMBRA1 PPARGC1B AGO3 CTC-470E21.1 LINC01347 SLC39A9 ADAMTSL3 MIB1 CPLANE1 DNM1P47 RIC1 H3C15 H3C14 VPS8 TGFBRAP1 BEND3 DENND11 TAS2R18P RPL39P26 ZNF507 ZNF616
USP24 BCAS3 UTP20 TIAM2 NDUFA3P1 BRWD1 RANBP2 ENTPD7 FERP1 FUT1 OR11A1 ZSWIM1 H2BC15 MAP3K1 AC140076.1 GCNT2 INO80 DUXAP9 MTMR3 ZNF891 MEAK7 TENM3 XRN1 SPCS3 RP11-506H20.2
